Organism: Homo sapiens
Source: GenCC gene-disease validity submissions

Genes (1):
- COL1A2 (collagen type I alpha 2 chain): moderate (autosomal dominant, Ambry Genetics)

Disease: combined osteogenesis imperfecta and Ehlers-Danlos syndrome 2
Identifier: MONDO:0030855
